Factor: MEN1 (menin 1)
Organism: Homo sapiens
Source: ChIP-Atlas target genes
Method: ChIP-seq peaks within 1 kb of the transcription start site, averaged over public experiments; at most 1,000 genes are listed

Genes ranked by mean peak score (1000):
RABEP1, PGK1, SPATC1L, LCMT2, MAPDA, SCNM1, LYSMD1, PHB1, CLPB, MTRNR2L8, KBTBD6, MTRNR2L2, TCEA2, BANP, CALCOCO1, KBTBD7, PHF12, UNK, IFRD2, PPP1R12B, UCKL1, XRCC5, AP2S1, GSPT1, MRPS23,
FBXL19, ZNF444, NOP14, GRK4, BOD1, VIPAS39, AHSA1, CDK12, DCAF5, ZFYVE1, SLC35B4, CRTC2, SMPD3, MMACHC, CCDC163, ZNF225, FEM1A, CHMP4B, SMG5, CLEC16A, VCPIP1, C8orf44-SGK3, SMARCAL1, PPP4R3B, KRR1,
SNX17, EIF2B4, TMEM115, CEP15, SURF6, NUDCD1, ZNF140, LOC100421372, HSPA14, CDNF, PRCC, WDR77, ATP5PB, STRIP1, ZNF223, CDK5RAP2, TSNAXIP1, RANBP10, PPRC1, MRPL24, PAFAH2, INTS9, HMBOX1, SUGP1, MAU2,
ST3GAL2, C1orf159, UBQLN4, LAMTOR2, AP2M1, DENR, CALR3, C19orf44, ZNF56P, HIKESHI, PUF60, ZNF850, RALBP1, RBSN, BTRC, SP2, TMTC3, CEP290, AURKAIP1, IFRD1, ABCF2, COX19, RPL12, LRSAM1, RPIA,
RPS11, MARS1, ARHGAP9, KMT2A, DDX23, RPGRIP1L, GTF2H4, FTO, JOSD2, MAD2L1BP, GTPBP2, ZNF420, FBXW11, VPS50, HEPACAM2, PEMT, IREB2, MRPS15, ZNF226, PHF23, SCRIB, IFTAP, CCDC59, CCDC90B, WDR70,
TMEM127, CIAO1, SCAF1, ZFYVE19, DNAJC17, ENOSF1, NTAN1, GSK3A, BOLA1, METTL3, AHCYL2, RPL23A, MLST8, ZNF350, EXOC2, TAF3, ZNF614, FDPS, POLR2E, SLC39A9, ERH, DPH1, MICOS13, HSD11B1L, UBR2,
UQCC4, COX7B, CAPN15, YARS1, S100PBP, TMEM59, RNASEH2C, INVS, ERP44, DSTYK, STK25, VTI1B, LARS1, STYXL1, HTRA2, EEF1A1, ZW10, PSMD3, HSBP1, NAA38, CYB5D1, NPRL2, CYB561D2, SLC4A2, PA2G4,
CDK5, PSMD5, TMEM167B, SLX4IP, PPP1R12C, H4C15, H4C14, SNAPC3, ADAT1, H4C12, RPS19, RIC8B, SYMPK, FOXA3, RBBP5, GATB, DFFA, TBC1D14, BCAS3, SLC25A11, RNF167, NUDT13, FAN1, CCDC77, INO80,
PET117, KAT14, SPHK2, RPL18, SNRPB2, H4C11, RWDD1, GPR137, OSCAR, NDUFA3, CCT8, FBH1, ANKRD16, FECH, PTCD1, CPSF4, RPS20, CDK8, NOL11, ZNF829, ZNF568, ELOC, CCDC124, CCDC174, THAP1,
RPL22, DESI2, WDPCP, MDH1, TMEM18, TUBGCP5, ZNF133, OAZ3, MRPL9, TSSC4, TOR1AIP1, SUCLG1, NMT1, DCAKD, KAT7, CSDE1, TSC2, NTHL1, VAMP4, SSBP1, VPS28, CCP110, SRRT, ING3, MED1,
MAF1, RACGAP1, SPC25, TAOK3, ZNF879, DYNC2I1, RPL32, BTBD10, SLC20A1, DCTN2, RAF1, ENOX2, ZNF219, TTC33, TAS1R1, SLC25A19, NOL9, PSMD6, H1-2, PNKD, AAMP, C8orf33, ZFC3H1, THAP2, ZNF337,
PABPC1, TFPT, PRPF31, ZNF790, ZNF345, SKA3, MRPL57, SRRM2, DPYSL2, ZNF605, DCLRE1B, AP4B1, DDX41, BRD3OS, RPS7, SUFU, TBL3, WIZ, SOX6, C11orf58, USP48, TMEM43, CHCHD4, GFUS, ZNF26,
RPS26, PSMB6, BORCS7, WDR46, PFDN6, HDGF, SLX1B, SLX1A, BOLA2-SMG1P6, BOLA2B, BOLA2, STXBP4, COX11, FAM168A, FAM222A, FCSK, STOX1, H2BC5, H1-4, TMEM245, ZNF354C, CPEB4, TAB3, SLC35B1, FAM227B,
DTWD1, HNRNPL, CEP350, EIF2B3, BUB1B, ZNF32, ORMDL3, ACTR1A, RELT, NOP16, HIGD2A, QRICH1, POLR2J3, VPS13D, TERF2, THTPA, PHF3, SRCAP, LOC730183, KLF6, SNX16, KMT2B, CCDC146, PANK4, PEX26,
H3C13, H2BC18, DARS2, CENPL, VRK1, PSMA1, RBL1, ISCU, WRNIP1, TSN, BCAS2, ASXL1, CTDP1, GRB2, KDM8, U2SURP, MRPL12, TOB1, PALB2, DCTN5, CSTF1, AURKA, CPPED1, RPS12, FASTKD2,
ZFYVE28, CFAP99, LACTB, ZZZ3, PRR14, MAP2K2, H3-3B, ZNF227, COX7C, TFRC, SIRT2, NFKBIB, FBXO46, ERCC6L2, CCDC150, PPP2R5B, TNFAIP1, IFT20, TFEB, KIAA1191, CEP128, ZSCAN22, PLA2G15, H1-10, MBD1,
C19orf53, KRAS, ZBTB2, PES1, CTU1, ZNF155, RSRC1, VPS72, RC3H2, GNE, KLHDC10, EIF5, AFF1, TMEM101, STMP1, PHF13, SF3B2, TIMM22, GRWD1, SOS1, GINS3, RPL8, ZNF688, FTH1, EIF1,
DUSP1, HIPK1, GPKOW, ZMAT2, MTRF1, VPS35L, ZNF37A, ILF3, POP7, PSMD2, C6orf89, LUC7L2, CENPBD1P, ADAR, NPL, SRI, MED15, ANKFY1, MPHOSPH6, GID8, DIDO1, ZNF112, BOD1L1, CIAO3, TACO1,
THAP4, ATG4B, CIC, TUBD1, RPS6KB1, DCP1B, ARHGEF1, CIAO2A, ZNF331, ZNF224, SART1, H2AX, AP4E1, SCYL3, H3C2, SFSWAP, SMN2, SMN1, RPS3A, ZNF527, TIMM21, FBXO15, THYN1, CLDND1, ACAD8,
TTC32, DDX49, COPE, H2BC21, H2AC21, H2AC20, MARCHF7, EIF1AD, BANF1, GPANK1, CSNK2B, ZNF419, ZNF354B, TTC13, SERBP1, USP31, ZNF500, SUPT5H, FASTKD1, RAD23A, EXOSC4, FAM156B, FAM156A, RPS27, PPP1CB,
AMBRA1, N4BP2L2, PRPF4, CDC26, DCAF1, ACTB, FAM53C, CDC25C, ZNF384, TMEM94, WNK1, CWC22, RTEL1, MAPKAPK5, MAX, ING4, ZNF585A, ZNF566, NSUN3, DHFR2, RAB1A, CFL1, PSMB5, WASHC4, RPS3,
HEXD, ZNF302, RPL18A, TXNDC9, EIF5B, BICD2, SSNA1, EXD2, ANAPC2, PRDX1, LAMP1, RNF149, RBM25, NAA60, FBXO48, APLF, OPA1, CA2, RAB29, CAND1, H2BC11, H2AC11, FAM228B, COA8, BAG5,
MAD1L1, UBE3B, MRPL19, GMPPA, TPK1, FAM193A, RABAC1, CYCS, RETSAT, TMEM208, FBXL9P, COX16, WDR53, FBXO45, MED11, LRP12, DCAF8, DYNC1I2, H3C8, VAMP7, NDUFV1, NUP153, ZCWPW1, WDR87, UBAC1,
SIPA1L3, MEPCE, IPPK, ZNF451, TTLL11, NXF1, ZMAT5, UQCR10, CYP20A1, EIF2D, H3C3, TEX14, RAD51C, SF3B5, NLK, SERP1, EIF2A, ZNF268, CHCHD3, PIGU, ZCCHC4, APH1A, TTPAL, TOR1A, TBX6,
TARDBP, CNPY2, VIRMA, RPS6KB2, C12orf43, TUFM, TMED2, SH2B1, TMEM160, NAA35, ZNF747, SF3B6, RIF1, DDIT4, ZNF383, ZNF169, NEDD8-MDP1, NEDD8, GMPR2, SLMAP, ZNF235, UBE2V1, HEATR5A, DGAT1, RPL26L1,
EIF4A3, DNAJC14, NELFA, TMEM183A, HSPA13, HDAC4, H3C15, H3C14, ANAPC5, SNRPC, TIMM23, H1-3, FBXW5, C8G, ZNF749, CCNL1, STAU1, TM9SF4, MICU2, ABCB8, USP32, UFD1, CDC45, ARF3, TPGS1,
RFC3, INO80B, ATF3, TMEM222, RAB5B, ERGIC2, DNM2, UBA52, RAB5C, TRAF7, AP1G1, NR1H3, ACP2, IPO13, UBC, MAT2A, RPS28, NDUFA7, INTS1, MGRN1, SEL1L, THOC6, HCFC1R1, CALM1, ZFAND5,
EMSY, RTN3, SMG8, ZNF354A, TSFM, HSPA4, GID4, ATPAF2, LMAN2, DNAJA1, APTX, MEN1, EVI5L, C2CD5, DNAJC27, PDCD5, NDUFS3, KBTBD4, HIRIP3, NRDE2, LRCH4, FBXO24, REXO1, H4C3, ZNF221,
NFATC2IP, WDR59, PPOX, PNPLA6, CRTC3, CHFR, ZNF408, SETD1A, ARHGAP1, ZNF230, TMED10, RPL27, ZC3H10, NUCB1, CHERP, SUPV3L1, ZNF764, LSM8, SRSF2, RUSF1, MXI1, MFSD11, H2BC13, H2AC13, ATP13A1,
PSMG4, PCBP2, DNAJA3, ARL15, NCLN, RANGAP1, CTNNBL1, AKAP11, SART3, RNF121, LOC100133315, ZNF189, TYW2, MRPL50, TXNL4B, SLC39A7, RXRB, DHX38, POLE3, FAF1, C9orf43, ZNF586, WDR74, BUB3, PPP6C,
ZNF317, SZRD1, DRG1, SF3B4, DDX19A, MTRFR, MRPL44, KPNA2, THRAP3, ATP5F1D, SRSF7, HEXIM2, METTL26, CREBL2, ASH2L, THADA, C5orf24, ADO, UBALD1, TCF3, PCNX3, MAP3K11, SYNGR4, POMZP3, SRSF10,
MAPK14, TRAPPC3, HSPA9, ADPRS, ZNF687, PRKACA, SLC33A1, MRPS7, GGA3, MRTO4, EMC1, GORASP2, GATAD2A, C10orf143, POLR3F, FKBPL, DZANK1, MORF4L1, PRC1, H4C5, CLPTM1, ADPGK, LANCL2, H4C1, H3C1,
CDK5RAP1, TMEM214, COPS8, RFX1, HACD2, NOLC1, ARMH3, OSBP, NUDT4, DRC4, H4C4, VAPA, RPS2, VMA12, POLDIP2, ZC3H3, TMEM248, GET4, SNX5, MGME1, ZNF529, H2BC14, H2AC14, NUP214, ARL6IP1,
MBTPS1, CCAR2, EIF3D, TMED9, LUC7L, SEC22B, DPH7, WWOX, SLC15A4, MED27, ZNHIT3, SKIC2, NELFE, TMEM186, PMM2, NDUFV2, EXOSC6, H1-0, TEPSIN, NDUFAF8, COPS7B, RBM41, DYNC2I2, ATG4C, TMEM209,
NAE1, ZSCAN5A, PLEKHA1, INTS4, SLC2A1, ZNF232, TRPC4AP, RPS23, ATP6AP1L, SEC13, MRPS18B, ETFDH, C4orf46, MAP1LC3B, FBXO31, COQ9, CIAPIN1, PSMD10, CHD8, ATG4A, ZNF567, GLRX3, BRAP, ACAD10, ZNF17,
RNF19A, ZC3H6, RPL26, CD2BP2, TSTD2, RPL27A, NCBP1, H3C7, H2BC9, C1orf174, TARBP2, MAK16, NHP2, PANK3, MYLIP, SEC61A1, RPS14, ARFGEF2, RPS13, LRWD1, ALKBH4, RBM8A, ZNF628, ZNF181, ZGPAT,
LTO1, ARFRP1, ZNF2, SNRPE, OAZ1, SIRT4, RPS27A, LIN37, CLHC1, RPS6, FAM222B, CDKN2C, TOMM40, SKP1, HDAC8, ZNF606, HEXIM1, ZC3H11A, LAMTOR5, CSRNP2, BIRC5, WDR12, NUTF2, CENPT, CARF,
ZNF286A, CITED2, CAPN10, SPATA33, ZNF793, TRAK2, STRADB, PRPF18, GFM1, SF3A3, PSMB4, RPL6, KDM4B, HBB, ZNF416, COMMD2, WBP2, SPNS1, IFT70A, ATP5MF-PTCD1, ATP5MF, SNX27, RAD54L, PDE4A, ZNF547,
TRAPPC2B, RAB5IF, DCK, NCOA4, GGH, DNTTIP2, SEC61B, ALG2, JRK, NOL8, CENPP, TMEM102, RBM6, MTMR9, LZTR1, EIF4G2, SRSF11, SEC11C, TRIAP1, BCAS4, TMEM41A, THOC3, PCK2, NRL, ZNF148,
RPS15, PGAP2, NDUFAB1, UCHL5, RO60, ZSCAN32, ZNF174, TOR2A, LRRC47, IKZF4, EMC8, COX4I1, EHD1, DCTN6, IER5, HBP1, XPC, OGDH, LSM3, FIS1, ZNF260, RPL17-C18orf32, RPL17, PEX14, DHX33
